# dusp5

Organism: Homo sapiens
Source: Harmonizome dataset GeneRIF Biological Term Annotations
Set type: biological term
Association: gene-biological term associations from literature-supported statements describing functions of genes
Measurement: association by literature curation

dual specificity phosphatase 5. The protein encoded by this gene is a member of the dual specificity protein phosphatase subfamily. These phosphatases inactivate their target kinases by dephosphorylating both the phosphoserine/threonine and phosphotyrosine residues. They negatively regulate members of the mitogen-activated protein (MAP) kinase superfamily (MAPK/ERK, SAPK/JNK, p38), which are associated with cellular proliferation and differentiation. Different members of the family of dual specificity phosphatases show distinct substrate specificities for various MAP kinases, different tissue distribution and subcellular localization, and different modes of inducibility of their expression by extracellular stimuli. This gene product inactivates ERK1, is expressed in a variety of tissues with the highest levels in pancreas and brain, and is localized in the nucleus. [provided by RefSeq, Jul 2008] (NCBI Entrez Gene Database, 1847)

Genes (12):
DUSP1, DUSP4, DUSP5, DUSP6, ETS2, IL2, JUN, MAPK1, MAPK3, MAPK7, TEK, TNFSF13B
